Organism: Homo sapiens
Source: MSigDB 2026.2.Hs, GO biological process

Members (10):
- ASCL3 (achaete-scute family bHLH transcription factor 3)
- BTBD7 (BTB domain containing 7)
- FGF10 (fibroblast growth factor 10)
- FGFR2 (fibroblast growth factor receptor 2)
- HGF (hepatocyte growth factor)
- NKX3-1 (NK3 homeobox 1)
- PDGFA (platelet derived growth factor subunit A)
- TGFB1 (transforming growth factor beta 1)
- TGFB2 (transforming growth factor beta 2)
- TGFB3 (transforming growth factor beta 3)

Gene list: GOBP_SALIVARY_GLAND_DEVELOPMENT
salivary gland development
Exact source: GO:0007431
